microRNA set: monocyte aggregation (GO:0070487)
Species: Homo sapiens
Database: miEAA, GO Annotations indirect mature

microRNAs (94):
hsa-miR-1304-3p, hsa-miR-6754-5p, hsa-miR-4753-3p, hsa-miR-145-5p, hsa-miR-5196-3p, hsa-miR-6890-3p, hsa-miR-379-5p, hsa-miR-197-5p, hsa-miR-6883-5p, hsa-let-7b-5p, hsa-miR-15b-5p, hsa-miR-3121-5p, hsa-miR-6826-3p, hsa-miR-6866-3p, hsa-miR-4667-5p, hsa-miR-4441, hsa-miR-342-3p, hsa-miR-3175, hsa-miR-22-3p, hsa-miR-608, hsa-miR-3127-3p, hsa-miR-542-3p, hsa-miR-373-3p, hsa-miR-211-5p, hsa-miR-193b-5p,
hsa-miR-664b-3p, hsa-miR-218-5p, hsa-miR-4284, hsa-miR-137-3p, hsa-miR-7155-5p, hsa-miR-4756-5p, hsa-miR-942-3p, hsa-miR-320a-3p, hsa-miR-328-3p, hsa-miR-3667-3p, hsa-miR-302d-5p, hsa-miR-4728-5p, hsa-miR-302b-5p, hsa-miR-7106-5p, hsa-miR-106a-5p, hsa-miR-4802-3p, hsa-miR-520c-3p, hsa-miR-8089, hsa-miR-188-5p, hsa-miR-130b-5p, hsa-miR-4700-5p, hsa-miR-216a-5p, hsa-miR-6756-3p, hsa-miR-328-5p, hsa-miR-4642,
hsa-miR-4739, hsa-miR-4270, hsa-miR-326, hsa-miR-204-5p, hsa-miR-1321, hsa-miR-330-3p, hsa-miR-16-5p, hsa-miR-330-5p, hsa-miR-3132, hsa-miR-125b-5p, hsa-miR-4524b-3p, hsa-miR-765, hsa-miR-520a-3p, hsa-miR-5696, hsa-miR-637, hsa-miR-708-5p, hsa-miR-552-5p, hsa-miR-6716-5p, hsa-miR-6734-3p, hsa-miR-579-3p, hsa-miR-887-3p, hsa-miR-4776-3p, hsa-miR-149-3p, hsa-miR-6785-5p, hsa-miR-143-3p,
hsa-miR-30a-5p, hsa-miR-199a-3p, hsa-miR-21-5p, hsa-miR-34a-5p, hsa-miR-6832-3p, hsa-miR-24-3p, hsa-miR-6855-5p, hsa-miR-199a-5p, hsa-miR-4793-5p, hsa-miR-8085, hsa-miR-6755-5p, hsa-miR-192-3p, hsa-miR-4772-3p, hsa-miR-3529-5p, hsa-miR-744-5p, hsa-miR-1-3p, hsa-miR-6731-5p, hsa-miR-877-3p, hsa-miR-3170
